organelle assembly (GO:0070925)
Danio rerio, FishEnrichr library GO Biological Process 2018

Set type: genes annotated to a Gene Ontology biological process

Genes (51):
- armc9 (armadillo repeat containing 9)
- atg16l1 (autophagy related 16 like 1)
- atg16l2 (autophagy related 16 like 2)
- atg3 (autophagy related 3)
- bbs2 (Bardet-Biedl syndrome 2)
- catip (ciliogenesis associated TTC17 interacting protein)
- ccdc28b (coiled-coil domain containing 28B)
- cep63 (centrosomal protein 63)
- cep83 (centrosomal protein 83)
- cep89 (centrosomal protein 89)
- crb2b (crumbs cell polarity complex component 2b)
- dub (duboraya)
- dynll1 (dynein, light chain, LC8-type 1)
- dzip1 (DAZ interacting zinc finger protein 1)
- fgf8a (fibroblast growth factor 8a)
- haus1 (HAUS augmin like complex subunit 1)
- haus6 (HAUS augmin like complex subunit 6)
- ier2a (immediate early response 2a)
- ift38 (intraflagellar transport 38)
- ift46 (intraflagellar transport 46 homolog (Chlamydomonas))
- ift52 (intraflagellar transport 52 homolog (Chlamydomonas))
- ift57 (intraflagellar transport 57 homolog (Chlamydomonas))
- itga8 (integrin subunit alpha 8)
- jazf1b (JAZF zinc finger 1b)
- lpar3 (lysophosphatidic acid receptor 3)
- map1lc3a (microtubule-associated protein 1 light chain 3 alpha)
- map1lc3b (microtubule-associated protein 1 light chain 3 beta)
- map1lc3c (microtubule-associated protein 1 light chain 3 gamma)
- map1lc3cl (microtubule-associated protein 1 light chain 3 gamma, like)
- mapre2 (microtubule-associated protein, RP/EB family, member 2)
- mcamb (melanoma cell adhesion molecule b)
- notch1a (notch receptor 1a)
- prickle2b (prickle homolog 2b)
- rabep1 (rabaptin, RAB GTPase binding effector protein 1)
- rb1cc1 (RB1-inducible coiled-coil 1)
- rfx2 (regulatory factor X, 2 (influences HLA class II expression))
- rilp (Rab interacting lysosomal protein)
- rilpl1 (Rab interacting lysosomal protein-like 1)
- rilpl2 (Rab interacting lysosomal protein-like 2)
- rpe (ribulose-5-phosphate-3-epimerase)
- si:cabz01080295
- si:ch73-170d6
- si:ch73-45o6
- trappc8 (trafficking protein particle complex subunit 8)
- ttc9c (tetratricopeptide repeat domain 9C)
- ttn.2 (titin, tandem duplicate 2)
- tubg1 (tubulin, gamma 1)
- ulk2 (unc-51 like autophagy activating kinase 2)
- wdr35 (WD repeat domain 35)
- wdr45 (WD repeat domain 45)
- zgc:92606 (zgc:92606)
